Organism: Homo sapiens
Source: Alliance of Genome Resources disease annotations
Evidence codes: IAGP association of genotype and phenotype; IEA electronic annotation; IMP mutant phenotype

Associated genes (4):
- ARSG (arylsulfatase G): implicated, IAGP
- CLRN1 (clarin 1): implicated via orthology, IEA based on clrn1 (Dre)
- USH1C (USH1 protein network component harmonin): implicated, IAGP PMID:11139240; IMP PMID:23380860 | implicated via orthology, IEA based on ush1c (Dre)
- USH2A (usherin): implicated, IAGP PMID:18452394

Further genes annotated to more specific terms (12):
ADGRV1, CDH23, CIB2, ESPN, HARS1, HARS2, MYO7A, PCDH15, PDZD7, SLC4A7, USH1G, WHRN

Disease: Usher syndrome
A syndrome characterized by a combination of hearing loss and visual impairment.
Identifier: DOID:0050439
Synonyms: dystrophia retinae pigmentosa dysostosis syndrome; Graefe Usher syndrome; Hallgren syndrome; retinitis pigmentosa and congenital deafness; Usher's syndrome
Parent terms: is a autosomal recessive disease; is a sensorineural hearing loss; is a retinitis pigmentosa; is a syndrome; is a Deaf-Blind Disorders
Child terms with annotated genes: Usher syndrome type 1 (7); Usher syndrome type 2 (5); Usher syndrome type 3 (3)
